# PMC7674452-41598 2020 76891 MOESM1 ESM.xlsx-Enrichment Down-Reg genes-Unnamed 21

Organism: Homo sapiens
Source: Enrichr library Rummagene signatures
Set type: gene sets mined from supplementary tables of open-access papers
Resource: https://rummagene.com/

Labelled down (27):
ATG12, ATP1B1, ATP6V1C1, ATP6V1F, CAMK2G, CDC27, COX7A2L, CSPG5, EIF1AX, EIF1AY, GABBR2, GOT1, GPD1L, HMGCS1, HPRT1, LIMK2, NDUFA2, NDUFA9, NDUFV2, PPIA, PPP2R5C, PRKCB, PSMD1, SAE1, SH3GL2,
TUBB, UQCRC2

Study: PMC7674452
